Organism: Homo sapiens
Source: Harmonizome dataset CTD Gene-Disease Associations
Set type: disease
Association: gene-disease associations by manual literature curation
Measurement: association by literature curation

Genes (946):
EGF, IL5, IL4, ELN, CSF2, CSF3, IL6, MECP2, CCL4, CCL5, PDGFA, PDGFB, SKIL, BMP7, SERPINA1, CCL3, SMAD7, MMP9, SPP1, CCR2, CCR3, MMP2, TGFB1, IL12B, CALCA,
CEBPB, HMOX1, CCN2, CCL11, CCL2, IGF1, CXCL2, GREM1, CYSLTR2, CXCL8, CMA1, FGF7, FGF2, TGFA, TNF, EDN1, FGF1, PTX3, NFE2L2, TIMP1, IL13, HGF, IL1B, BAX, TP53,
COL1A1, SOD1, CAT, BCL2, CDKN1A, NOS2, MAPK3, CASP3, ICAM1, SOD2, CASP9, MAPK1, NFKBIA, SERPINE1, VEGFA, JUN, IFNG, GSR, RELA, PTGS2, VCAM1, CXCL1, IL1A, CYP1A1, FN1,
CCND1, GADD45A, EGR1, FOS, ACTA2, CASP8, AKT1, F3, ATF3, HIF1A, EGFR, NOS3, MAPK8, MPO, DDIT3, AGT, PARP1, NFKB1, PCNA, BIRC3, FAS, MYC, CD14, IL10, GSTP1,
IER3, MAPK9, TNFSF10, PPARG, TXNRD1, PLAU, FASLG, COL3A1, BCL2L1, CDKN1B, IL2, NQO1, HSPA1A, GPX1, ARG1, TNFAIP3, MMP1, CD44, APOE, APP, STAT1, SFTPB, GDNF, STAT3, MAPK14,
SELE, S100A9, HSPA5, CXCR4, TNFRSF1A, CXCL10, CXCL5, PPARA, CAV1, CYCS, H2AX, TLR4, NOX4, CXCL12, SFTPA1, NPPA, CDK2, CASP1, RRM2, XRCC1, CDKN1C, PPARGC1A, ODC1, CYP2E1, CYP1B1,
KDR, CCNB1, ABCC2, HSPB1, POR, MAP3K5, CCND2, FST, CCNE1, LCN2, GSTM1, HBEGF, GSTM3, LEP, ID2, RAD51, BIRC5, CYBA, CLU, ABCB1, CCNG1, TLR2, CP, TFRC, CXCL3,
ANGPTL4, BCL6, INHBA, PPP1R15A, GPX3, FASN, NDRG1, THBD, SGK1, CYP1A2, CRP, E2F1, CCL20, MYH7, CD36, IL18, G6PD, CD40, MYH6, GPX2, FOSL1, SQSTM1, BBC3, SREBF1, ERCC1,
NPPB, PRDX1, IRS1, EIF2AK3, ANGPT2, RB1, MT2A, RELB, SLC2A4, IL1RN, CHEK2, ABCA1, PECAM1, LDLR, GSK3B, SOCS3, BMP2, GCLC, CD68, PTGS1, CCNA2, CCL7, MIF, CTSB, EDNRA,
SP1, ATF4, SELP, PIK3R1, ATM, GDF15, PLAT, PON1, C3, HSPA1L, UCP2, FABP4, VIM, CASP6, COL1A2, HSP90AA1, MCL1, SMAD3, BDNF, ADM, CD86, CREB1, ADIPOQ, APOB, GADD45B,
BECN1, DUSP1, CDK1, MDM2, BCL2L11, IL2RA, CYP3A4, ATF2, CEBPA, NR4A1, CDK4, LBP, ALOX5, CDH1, KLF2, ADRB2, IGFBP3, GSTA1, CTNNB1, LHB, ZFP36, TGFB2, PHLDA1, CCR5, CYP2B6,
SAA3P, BID, HMGB1, MMP14, FBXO32, CASP4, AQP1, CFB, NCF1, AQP3, NUPR1, CASP7, CCL17, NGF, MMP13, PCK1, IKBKB, BMP4, SOD3, HSPA8, VEGFC, PLAUR, HMGCR, TRIB3, ATF6,
JUNB, PDK4, CYP11A1, TOP2A, BAD, COL4A1, CKS2, IL1R2, GPT, RPS6, SCARB1, GJA1, PDGFRB, IGF1R, GUSB, MAP2K6, MT3, CTSD, RGS2, SCD, CYP7A1, S100A8, TNFRSF10B, TNFRSF11B, BCL3,
EPO, THBS1, STAR, ITGAL, ANXA5, F2, DIABLO, AGTR2, FTH1, TXN, GSN, LIF, RAF1, CFLAR, OLR1, G0S2, SIRT1, CCND3, CH25H, ATOSA, NAMPT, GSTM2, AURKA, GSTA3, IGFBP6,
GSTT1, BAK1, HSP90B1, FBN1, INSR, FCGR2B, NR1I3, AREG, MRC1, TAGLN, FLT1, ADAMTS4, NR3C1, XBP1, IL12A, ABCB11, HMGCS1, MAPT, ABCC3, CPT1A, MELK, CCL22, PMAIP1, SKP2, GPNMB,
CDC25A, PLK4, DDIT4, DKK1, ACE, MMP3, CASP2, CEBPD, NR1I2, ATP2A2, OGG1, CSF1, NCF2, MSH2, MYD88, ALDH3A1, SERPINA3, CDC20, ATP1B1, PTGES, GEM, C1QA, IL23A, IL7R, RAC1,
CYBB, SERPINB2, SLC11A2, UCP3, TERT, UNG, TNC, FABP1, TGFB3, PPP1R12A, IL24, HSPD1, CYP3A5, S100A6, ACACB, MTOR, CD80, ITGAM, PHLDA2, KLF4, CCNB2, ANXA1, CSF2RB, MGST1, ALB,
PRL, EDNRB, WNT5A, SDC2, ARG2, BRCA1, EPHX1, MKI67, POU5F1, CKM, ACADM, DIO2, ETS1, CD40LG, MAP1LC3B, CCL19, FMO1, GAPDH, APOA1, GBP2, LTA, CTSK, IRAK2, FOSB, PDIA3,
KRAS, CTSL, MMP8, RFC5, CCNL1, LITAF, IFIT1, NFKB2, RRM1, CTSS, PTGDS, ELK1, GPAM, EFNA1, CHI3L1, SRGN, APLN, GAL, FBP1, IL1R1, PRDX2, ABCC1, GADD45G, HERPUD1, CD83,
TRAF6, CNN1, GBE1, CDH13, UCP1, SPHK1, EPOR, DST, C1S, AKT2, SIK1, BCL2L2, EP300, NR4A3, FOSL2, HSPA2, TGFBR2, TGFBI, ABCG2, MAFF, ATG5, PPL, ATP1A2, NR1D1, IRS2,
OSM, CLDN1, NFIL3, SESN2, GLUL, TIMP3, AGTR1, ABCC4, GSTA4, MCM4, MMP12, BUB1, TYMS, PDK1, NOS1, DCN, MSR1, TRAF1, ERCC4, ATP5F1B, CXCL9, JAK2, CHUK, MX1, SFTPD,
FADD, FMO5, MLH1, OSMR, ANGPT1, BIRC2, VLDLR, CD69, CKS1B, TNFSF9, SLC22A5, TNFRSF10A, GSTA2, CCN1, CDC25B, IL33, PAK3, GMNN, H1-2, MAP2K3, FSHB, MAP2K1, HMGB2, PNPLA2, MUC1,
HMOX2, SLPI, ITGB3BP, SLC2A1, INSIG1, TSC22D3, CDKN2A, HSPA4, EIF4EBP1, LIG1, PDGFRA, BIK, CCR6, IL17F, MCM2, EGLN3, FGF21, IFI16, CLCA1, NOP56, CX3CR1, SLC22A1, HSPE1, NDRG2, DNAJC3,
SNX10, CBR1, MEF2C, CANX, DNAJB1, AURKB, IGFBP1, GCH1, CHEK1, BTG2, HRAS, CLEC4E, RIOK3, E2F8, NREP, ACTB, FKBP5, AGER, RBP4, PRDX3, IL16, ST13, GZMA, TMT1A, TF,
XIAP, COL18A1, GBP3, FOXO3, ITGA3, STEAP4, RGS4, ALDH1A1, SQLE, TIMP2, IRF1, CYP19A1, CHAC1, CTF1, CASP10, LOX, NOXO1, EREG, SPARC, G6PC1, CDCA7, DES, CCNC, PFKFB3, GALNT15,
RNF6, TH, SERINC3, BCL10, ALDH2, GINS1, CDK6, PRKCD, SLFN12L, STC2, PLA2G2A, MMP7, SOX9, KLF5, FYN, NFKBIB, HK2, HSPA9, TM6SF1, LRR1, GFAP, PDPK1, NBN, STAT2, BNIP3,
HSPH1, IGFBP4, PLA2G4A, RUNX2, SFTPC, PFKL, SP4, IL11, PRKCB, CYP17A1, IL33R, HOXA1, ITGB1, MT1A, IL17A, KIT, BMP2K, NPHS1, RAB31, ADRB1, ARNT, PHGDH, JAG1, HP, KLF10,
SLC30A1, OLFML3, IFIT2, E2F2, MTF1, TIFA, MDK, ANKRD1, NPM1, PTP4A1, DUSP6, GCLM, SMOC1, DNAJB4, COL4A6, ACKR3, CXCL11, PXDN, CAPG, PRKCA, MCM5, SRC, GTSE1, TLR3, TNS1,
FABP5, AHR, GUCY1B1, IL7, LMCD1, SRXN1, IGF2, TXNIP, DHCR24, FGG, NUF2, CLK1, ROCK1, MALT1, NCF4, TCF7, ACHE, PLK1, CDKN3, FOXA2, GHR, KLF9, ALYREF, CD163, UPF3B,
FOXJ1, NOS1AP, PLK2, ENC1, IGFBP2, UBE2T, MALAT1, SAA1, BDKRB1, NCAPG, EPAS1, CYP24A1, S100A4, POSTN, ALOX15, ADAM17, SLC28A2, HNF4A, MRPS18B, NTRK2, VDR, TFPI2, CYP2C9, SLC39A14, TEK,
DUSP10, GAMT, SLC8A1, BTG1, BHLHE40, CREM, KIF16B, ORM1, MFGE8, TNFRSF1B, CRYAB, HLA-A, BMP6, MGST2, MXD1, KIF1B, OCLN, ENTPD1, CCN4, B2M, PML, MAPK10, ERP29, ENO1, LGALS1,
PRDX6, NRP1, LYPD6, BCHE, ERBB2, CXCL16, FANCC, ADCY6, SRPK2, CENPE, SOCS1, EIF2S1, SLC40A1, MMP10, RRAD, SPTAN1, CSF1R, ATF5, IKBKG, MGMT, S1PR3, STIL, CAV3, GOT1, GPX4,
EEF2, NOTCH1, SLCO2B1, DGAT1, DBP, CCR1, CLEC3B, SLC22A2, ITGB4, NEK6, TSC22D1, PIGR, LEF1, ESR1, CIRBP, LPIN1, ETS2, PPP1R14D, TLR1, SMAD6, CXCR2, PDIA2, NEK2, MUC5AC, VCL,
NR4A2, RGS16, TBX3, MARCKSL1, ILF3, LTC4S, ABCB4, MTHFD2, SLC31A1, CCNA1, RPS6KB1, CAVIN2, DLL4, SAA2, LTBR, LPL, PKP2, RIDA, CYP4A11, WT1, ALOX5AP, PER1, AIFM1, SLC3A2, EGR2,
ADORA1, PRC1, KIF23, DHRS3, SCGB1A1, KLF6, TJP1, IGFBP5, MAD2L1, PON2, FKBP4, SELL, PRNP, RARB, TRPV6, XRCC6, VAT1, SESN1, CD74, JUND, LGALS3, RAD23A, MYO5A, EIF2A, PSEN1,
FOXF1, NKD2, TEX30, TP53BP2, PLSCR2, MRPL33, MAPK13, SYK, COL7A1, FSCN1, ENG, FCGR2A, HSD11B1, TFAM, E2F3, GPRC5A, IL25, POLI, RAD50, MAP3K1, EMP1, CXCR6, CDC25C, ERBB4, ALOX12,
HSPA6, RXRA, CAPN2, MME, MIR146A, CD27, DUSP2, NFKBIE, QSOX1, TICAM1, APAF1, MET, GSTM5, CPT1B, HAMP, EPHX2, RHOA, ETV5, SORBS1, SHMT2, FLCN, ABCG1, GDF9, DMTF1, PDCD10,
KNG1, APLNR, BICD2, SLC46A3, SLC16A11, ITGAX, C2CD4B, GATA3, ACACA, H2AC6, SPON1, MSN, RAMP2, VRK1, IRAG2, SLC7A11, HADH, GRN, SERPINH1, NCOA2, NUSAP1

Gene list: Pulmonary Fibrosis
Link: http://ctdbase.org/detail.go?type=disease&acc=MESH:D011658
